Organism: Sus scrofa
Source: Gene Ontology annotations
Aspect: molecular function
Evidence codes: IEA electronic annotation

Genes annotated directly (1):
- TYMS (thymidylate synthetase): enables, IEA

Further genes annotated to more specific terms (196):
TOMT, TRMT112, CMTR1, TMT1B, TFB1M, TFB2M, METTL21C, SMYD5, HEMK1, NOP2, PRMT2, SETBP1, METTL13, SMYD3, PRMT6, EEF2KMT, MEPCE, BCDIN3D, NTMT2, COMT, GATM, RNMT, NDUFAF5, HPD, METTL4,
METTL9, TRMT11, SHMT2, METTL18, CAMKMT, ETFBKMT, LOC100626661, METTL15, LOC110255302, TP53BP1, NSUN7, GAMT, METTL8, NNMT, METTL14, LOC100739557, PRMT1, KMT2B, EEF1AKMT2, KMT5A, ANTKMT, SETD4, SETD3, FBXO11, TPMT,
DNMT3B, EHMT1, METTL6, TRMT10C, COMTD1, MRM2, EZH2, SETD5, TRMT44, NDUFAF7, SETD1A, COQ3, TRMT1L, LOC106509183, NSUN4, ZCCHC4, FTCD, PRDM2, CAD, DOT1L, TSLIG3A, HENMT1, PCMT1, AS3MT, RRP8,
LOC110258596, EEF1AKMT3, NSD3, BHMT, TYW3, ATPSCKMT, METTL23, SAMTOR, FBL, TRMT9B, ASH1L, CARNMT1, ICMT, DNMT1, NSUN6, TSLIG3B, MGMT, MRM3, NSUN5, DCPH1, TRMT2B, NSUN3, NSD2, PRMT3, LOC100625764,
EZH1, A0A5G2QJF6, SETD2, PRMT5, KMT5B, KDM6B, CARM1, JARID2, SETDB1, THUMPD2, TGS1, DPH5, TARBP1, PCMTD2, NSD1, METTL17, LOC110255326, PRDM8, HEMK2, ATIC, TRMT2A, PCMTD1, PRMT8, LOC100514009, FTSJ3,
METTL25B, MTR, TRMT5, PCIF1, KMT2A, EMG1, ALKBH8, TRMT1, NSUN2, SUV39H2, ZNF605, PRDM7, FBLL1, SETD6, PRDM6, METTL3, A0A5G2QJQ4, TRMT10B, PNMT, TRMT13, VCPKMT, INMT, OTC, COQ5, DIMT1,
TMT1A, DNMT3A, LOC110258194, AMT, PRMT9, GART, KMT2C, EEF1AKMT1, FTSJ1, A0A287A0X8, ASMTL, CSKMT, TRMT61A, METTL2A, MTFMT, KMT5C, SHMT1, NTMT1, TRMT10A, PRMT7, GNMT, MRM1, TRDMT1, METTL21EP, METTL16,
SETD7, SUV39H1, METTL5, CMTR2, SMYD1, TRMT61B, BUD23, EEF1AKMT4, EHMT2, METTL21A, LOC100520426, HNMT, SETD1B, PRDM16, SMYD2, FDXACB1, METTL22, METTL1, PEMT, SETDB2, THUMPD3

GO term: transferase activity, transferring one-carbon groups
Catalysis of the transfer of a one-carbon group from one compound (donor) to another (acceptor).
Identifier: GO:0016741
Parent terms: is a transferase activity
Child terms with annotated genes: methyltransferase activity (187); amidinotransferase activity (1); hydroxymethyl-, formyl- and related transferase activity (7); carboxyl- or carbamoyltransferase activity (2)
